BMPR1A
Homo sapiens, Enrichr library BioPlex 2017

Set type: proteins that physically interact with the named protein or belong to its complex
Resource: http://bioplex.hms.harvard.edu/

Genes (30):
ACVR1, ADGRG5, ARMH4, ARRDC3, CD83, CLDND1, FAM171B, FSHR, HAVCR2, HEPACAM2, IFNGR1, IL17RB, IL1R1, IL4R, LITAF, LRRIQ1, MANSC1, MAS1, MRAP2, PDCD1, PDGFRB, PTGER3, RUSF1, SLC20A1, SNX11,
TGFBR2, TLR2, TMEM52B, TNFRSF10A, TPCN2
